# PDGFRA

Organism: Homo sapiens
Source: Harmonizome dataset Kinase Library Tyrosine Kinome Atlas
Set type: kinase
Association: substrate-kinase associations from high-thorughput and low-thoroughput phosphoproteomics data
Measurement: protein expression by mass spectrometry

platelet-derived growth factor receptor, alpha polypeptide. This gene encodes a cell surface tyrosine kinase receptor for members of the platelet-derived growth factor family. These growth factors are mitogens for cells of mesenchymal origin. The identity of the growth factor bound to a receptor monomer determines whether the functional receptor is a homodimer or a heterodimer, composed of both platelet-derived growth factor receptor alpha and beta polypeptides. Studies suggest that this gene plays a role in organ development, wound healing, and tumor progression. Mutations in this gene have been associated with idiopathic hypereosinophilic syndrome, somatic and familial gastrointestinal stromal tumors, and a variety of other cancers. [provided by RefSeq, Mar 2012] (NCBI Entrez Gene Database, 5156)

Genes (100):
- SEC14L3 (SEC14 like lipid binding 3)
- SEC14L2 (SEC14 like lipid binding 2)
- SHROOM1 (shroom family member 1)
- EIF3I (eukaryotic translation initiation factor 3 subunit I)
- MRPS27 (mitochondrial ribosomal protein S27)
- NDUFB10 (NADH:ubiquinone oxidoreductase subunit B10)
- ITSN1 (intersectin 1)
- PPP2CA (protein phosphatase 2 catalytic subunit alpha)
- PRUNE2 (prune homolog 2 with BCH domain)
- NDUFS6 (NADH:ubiquinone oxidoreductase subunit S6)
- SLC7A6 (solute carrier family 7 member 6)
- EIF1B (eukaryotic translation initiation factor 1B)
- EIF1 (eukaryotic translation initiation factor 1)
- FPR2 (formyl peptide receptor 2)
- USP31 (ubiquitin specific peptidase 31)
- THRB (thyroid hormone receptor beta)
- DLG3 (discs large MAGUK scaffold protein 3)
- FDFT1 (farnesyl-diphosphate farnesyltransferase 1)
- SYNCRIP (synaptotagmin binding cytoplasmic RNA interacting protein)
- INPP4B (inositol polyphosphate-4-phosphatase type II B)
- MND1 (meiotic nuclear divisions 1)
- EGR1 (early growth response 1)
- PHLDB3 (pleckstrin homology like domain family B member 3)
- WWP2 (WW domain containing E3 ubiquitin protein ligase 2)
- ATXN1 (ataxin 1)
- LHX3 (LIM homeobox 3)
- FCHO1 (FCH and mu domain containing endocytic adaptor 1)
- CHAF1B (chromatin assembly factor 1 subunit B)
- SERPINB9 (serpin family B member 9)
- RUSC2 (RUN and SH3 domain containing 2)
- PLPPR4 (phospholipid phosphatase related 4)
- GTF2F2 (general transcription factor IIF subunit 2)
- SERPINB1 (serpin family B member 1)
- CNOT9 (CCR4-NOT transcription complex subunit 9)
- DLG2 (discs large MAGUK scaffold protein 2)
- SEC14L1 (SEC14 like lipid binding 1)
- SPATS2L (spermatogenesis associated serine rich 2 like)
- MREG (melanoregulin)
- CMKLR1 (chemerin chemokine-like receptor 1)
- FBXO11 (F-box protein 11)
- ARHGAP30 (Rho GTPase activating protein 30)
- ZNF579 (zinc finger protein 579)
- CEP170B (centrosomal protein 170B)
- WWC1 (WW and C2 domain containing 1)
- PADI2 (peptidyl arginine deiminase 2)
- PWP2 (PWP2 small subunit processome component)
- GRAMD4 (GRAM domain containing 4)
- PTBP3 (polypyrimidine tract binding protein 3)
- FKBP10 (FKBP prolyl isomerase 10)
- ESYT2 (extended synaptotagmin 2)
- ARPC3 (actin related protein 2/3 complex subunit 3)
- FZD2 (frizzled class receptor 2)
- FKBP5 (FKBP prolyl isomerase 5)
- EML4 (EMAP like 4)
- LURAP1L (leucine rich adaptor protein 1 like)
- BDKRB2 (bradykinin receptor B2)
- ASPM (assembly factor for spindle microtubules)
- SNU13 (small nuclear ribonucleoprotein 13)
- ARHGEF15 (Rho guanine nucleotide exchange factor 15)
- STRBP (spermatid perinuclear RNA binding protein)
- TERB1 (telomere repeat binding bouquet formation protein 1)
- PHB2 (prohibitin 2)
- TRPV2 (transient receptor potential cation channel subfamily V member 2)
- SPANXN2 (SPANX family member N2)
- KLHDC3 (kelch domain containing 3)
- NOX5 (NADPH oxidase 5)
- SMG8 (SMG8 nonsense mediated mRNA decay factor)
- PDXDC1 (pyridoxal dependent decarboxylase domain containing 1)
- CHRNB1 (cholinergic receptor nicotinic beta 1 subunit)
- TCF25 (TCF25 ribosome quality control complex subunit)
- MYL12B (myosin light chain 12B)
- PM20D2 (peptidase M20 domain containing 2)
- STARD13 (StAR related lipid transfer domain containing 13)
- DDX46 (DEAD-box helicase 46)
- KCNN1 (potassium calcium-activated channel subfamily N member 1)
- RASGRP4 (RAS guanyl releasing protein 4)
- RERE (arginine-glutamic acid dipeptide repeats)
- TPRN (taperin)
- GTF2E1 (general transcription factor IIE subunit 1)
- UMPS (uridine monophosphate synthetase)
- ZBED6 (zinc finger BED-type containing 6)
- RASAL2 (RAS protein activator like 2)
- DDIAS (DNA damage induced apoptosis suppressor)
- PLEKHG2 (pleckstrin homology and RhoGEF domain containing G2)
- TRIM25 (tripartite motif containing 25)
- SERPINI2 (serpin family I member 2)
- HPSE (heparanase)
- TLK1 (tousled like kinase 1)
- DCTN4 (dynactin subunit 4)
- NOL10 (nucleolar protein 10)
- ALOX5 (arachidonate 5-lipoxygenase)
- PIN1 (peptidylprolyl cis/trans isomerase, NIMA-interacting 1)
- LSM14B (LSM family member 14B)
- NPHP1 (nephrocystin 1)
- NAXE (NAD(P)HX epimerase)
- AKAP9 (A-kinase anchoring protein 9)
- DENND1A (DENN domain containing 1A)
- SLC4A8 (solute carrier family 4 member 8)
- TET2 (tet methylcytosine dioxygenase 2)
- PPP2R5E (protein phosphatase 2 regulatory subunit B'epsilon)
